# tRNA (guanine(46)-N7)-methyltransferase activity

Organism: Mus musculus
Source: Gene Ontology annotations
Aspect: molecular function
Evidence codes: IBA biological aspect of ancestor; IEA electronic annotation; ISO sequence orthology; ISS sequence or structural similarity

Catalysis of the reaction: guanosine46 in tRNA + S-adenosyl-L-methionine = N7-methylguanosine46 in tRNA + S-adenosyl-L-homocysteine.

Genes annotated directly (1):
- Mettl1 (methyltransferase 1, tRNA methylguanosine): enables, IEA; ISS; IBA; ISO

Identifier: GO:0008176
Synonyms: tRNA (guanine(46)-N7-)-methyltransferase activity; tRNA (guanosine(46)-N(7))-methyltransferase activity; tRNA (guanosine(46)-N7)-methyltransferase activity; tRNA (guanosine(46)-N7-)-methyltransferase activity
Parent terms: is a tRNA (guanine) methyltransferase activity
